Organism: Homo sapiens
Source: Harmonizome dataset GeneSigDB Published Gene Signatures
Set type: PubMedID
Association: gene-PubMedID associations by PubMedID of publication reporting gene signature
Measurement: association by data aggregation

Genes (49):
BNIP3, CACNA1H, CALY, CASP1, CASP10, CCKBR, CCND1, CCNG1, CD34, CLEC11A, CSF1, CTAG2, CTNNB1, EIF3C, EIF3D, FZD1, FZD2, GADD45A, GGT1, GLIPR1, IL2, INPP5J, JMJD7, KRT1, LAMA2,
LTBP4, MAGEA1, MAGEH1, MSLN, MYH13, NOS1, NRG2, PDGFA, PDGFRA, PIK3CG, RABGGTB, SCHIP1, SGCE, SLC2A1, SMTN, SOX11, TGFBR3, TNNI2, TP53BP1, TP63, TPM1, TSC22D1, VEGFA, WASF3

Set: 15161681-Table1
Study: PMID:15161681
Link: http://genesigdb.org/genesigdb/signaturedetail.jsp?signatureId=15161681-Table1
